Organism: Homo sapiens
Source: Enrichr library Rare Diseases AutoRIF Gene Lists
Set type: genes associated with a disease
Resource: https://amp.pharm.mssm.edu/geneshot/

Genes (120):
- ABO (ABO, alpha 1-3-N-acetylgalactosaminyltransferase and alpha 1-3-galactosyltransferase)
- AFP (alpha fetoprotein)
- AMT (aminomethyltransferase)
- ANG (angiogenin)
- APC (APC regulator of Wnt signaling pathway)
- APCS (amyloid P component, serum)
- APOE (apolipoprotein E)
- ARC (activity regulated cytoskeleton associated protein)
- ATM (ATM serine/threonine kinase)
- AVP (arginine vasopressin)
- BAD (BCL2 associated agonist of cell death)
- BCR (BCR activator of RhoGEF and GTPase)
- BID (BH3 interacting domain death agonist)
- BOLL (boule RNA binding protein)
- C3 (complement C3)
- CAST (calpastatin)
- CBLIF (cobalamin binding intrinsic factor)
- CBS (cystathionine beta-synthase)
- CCL2 (C-C motif chemokine ligand 2)
- CCL20 (C-C motif chemokine ligand 20)
- CCL3 (C-C motif chemokine ligand 3)
- CCL4 (C-C motif chemokine ligand 4)
- CCL5 (C-C motif chemokine ligand 5)
- CCR2 (C-C motif chemokine receptor 2)
- CCR5 (C-C motif chemokine receptor 5)
- CCR7 (C-C motif chemokine receptor 7)
- CD14 (CD14 molecule)
- CD19 (CD19 molecule)
- CD274 (CD274 molecule)
- CD28 (CD28 molecule)
- CD4 (CD4 molecule)
- CD40 (CD40 molecule)
- CD44 (CD44 molecule (IN blood group))
- CD68 (CD68 molecule)
- CD69 (CD69 molecule)
- CD80 (CD80 molecule)
- CD86 (CD86 molecule)
- CGA (glycoprotein hormones, alpha polypeptide)
- CPE (carboxypeptidase E)
- CTLA4 (cytotoxic T-lymphocyte associated protein 4)
- CXCL1 (C-X-C motif chemokine ligand 1)
- CXCL10 (C-X-C motif chemokine ligand 10)
- CXCL11 (C-X-C motif chemokine ligand 11)
- CXCL2 (C-X-C motif chemokine ligand 2)
- CXCL9 (C-X-C motif chemokine ligand 9)
- CXCR2 (C-X-C motif chemokine receptor 2)
- CXCR3 (C-X-C motif chemokine receptor 3)
- DPT (dermatopontin)
- ECD (ecdysoneless cell cycle regulator)
- EGF (epidermal growth factor)
- EPCAM (epithelial cell adhesion molecule)
- ERBB2 (erb-b2 receptor tyrosine kinase 2)
- ERG (ETS transcription factor ERG)
- F2 (coagulation factor II, thrombin)
- FAS (Fas cell surface death receptor)
- FASLG (Fas ligand)
- FGF2 (fibroblast growth factor 2)
- FGG (fibrinogen gamma chain)
- FOXP3 (forkhead box P3)
- GAL (galanin and GMAP prepropeptide)
- GAN (gigaxonin)
- GFAP (glial fibrillary acidic protein)
- GK (glycerol kinase)
- GNAS (GNAS complex locus)
- HAVCR2 (hepatitis A virus cellular receptor 2)
- HLA-A (major histocompatibility complex, class I, A)
- HLA-B (major histocompatibility complex, class I, B)
- HLA-C (major histocompatibility complex, class I, C)
- ICAM1 (intercellular adhesion molecule 1)
- IL10 (interleukin 10)
- IL12A (interleukin 12A)
- IL17C (interleukin 17C)
- IL18 (interleukin 18)
- IL1RN (interleukin 1 receptor antagonist)
- IL21 (interleukin 21)
- IRF3 (interferon regulatory factor 3)
- KIT (KIT proto-oncogene, receptor tyrosine kinase)
- KY (kyphoscoliosis peptidase)
- LAT (linker for activation of T cells)
- MAL (mal, T cell differentiation protein (MAL blood group))
- MECP2 (methyl-CpG binding protein 2)
- MIF (macrophage migration inhibitory factor)
- MIP (major intrinsic protein of lens fiber)
- MMP9 (matrix metallopeptidase 9)
- MPG (N-methylpurine DNA glycosylase)
- NECTIN1 (nectin cell adhesion molecule 1)
- NGF (nerve growth factor)
- NLRP3 (NLR family pyrin domain containing 3)
- OXT (oxytocin/neurophysin I prepropeptide)
- PBK (PDZ binding kinase)
- PDCD1 (programmed cell death 1)
- PGF (placental growth factor)
- POLE (DNA polymerase epsilon, catalytic subunit)
- POMC (proopiomelanocortin)
- POR (cytochrome p450 oxidoreductase)
- PRKN (parkin RBR E3 ubiquitin protein ligase)
- PTGER4 (prostaglandin E receptor 4)
- PTGS2 (prostaglandin-endoperoxide synthase 2)
- RAG1 (recombination activating 1)
- RAG2 (recombination activating 2)
- REN (renin)
- STAT1 (signal transducer and activator of transcription 1)
- STAT3 (signal transducer and activator of transcription 3)
- STAT4 (signal transducer and activator of transcription 4)
- STAT5B (signal transducer and activator of transcription 5B)
- TAT (tyrosine aminotransferase)
- TF (transferrin)
- TG (thyroglobulin)
- TGFB1 (transforming growth factor beta 1)
- TLR3 (toll like receptor 3)
- TLR7 (toll like receptor 7)
- TLR9 (toll like receptor 9)
- TNF (tumor necrosis factor)
- TNFRSF14 (TNF receptor superfamily member 14)
- TNFRSF9 (TNF receptor superfamily member 9)
- TNFSF9 (TNF superfamily member 9)
- TYR (tyrosinase)
- VEGFA (vascular endothelial growth factor A)
- VEGFC (vascular endothelial growth factor C)
- XCL1 (X-C motif chemokine ligand 1)

Gene list: Herpetic keratitis
